Organism: Danio rerio
Source: Gene Ontology annotations
Aspect: biological process
Evidence codes: IBA biological aspect of ancestor

Genes annotated directly (1):
- cldn19 (claudin 19): involved in, IBA

Further genes annotated to more specific terms (9):
cldn28, marveld2a, marveld2b, oclna, oclnb, popdc1, rab13, si:ch73-61d6.3, slc39a9

GO term: apical junction assembly
The formation of an apical junction, a functional unit located near the cell apex at the points of contact between epithelial cells composed of the tight junction, the zonula adherens junction and the desmosomes, by the aggregation, arrangement and bonding together of its constituents.
Identifier: GO:0043297
Synonyms: apical junction complex assembly
Parent terms: is a cell-cell junction assembly
Child terms with annotated genes: bicellular tight junction assembly (9)
